Organism: Macaca mulatta
Source: Gene Ontology annotations
Aspect: biological process
Evidence codes: IEA electronic annotation

Genes annotated directly (1):
- APOH (apolipoprotein H): involved in, IEA

Further genes annotated to more specific terms (15):
- SREBF1 (sterol regulatory element binding transcription factor 1)
- CNEP1R1 (CTD nuclear envelope phosphatase 1 regulatory subunit 1)
- PRKACA (protein kinase cAMP-activated catalytic subunit alpha)
- KAT5 (lysine acetyltransferase 5)
- NR1H3 (nuclear receptor subfamily 1 group H member 3)
- PNPLA2 (patatin like phospholipase domain containing 2)
- SCARB1 (scavenger receptor class B member 1)
- SLC27A1 (solute carrier family 27 member 1)
- APOA4 (apolipoprotein A4)
- DAGLB (diacylglycerol lipase beta)
- PLIN5 (perilipin 5)
- NR1H2 (nuclear receptor subfamily 1 group H member 2)
- ABHD5 (abhydrolase domain containing 5, lysophosphatidic acid acyltransferase)
- APOA5 (apolipoprotein A5)
- LDLR (low density lipoprotein receptor)

GO term: positive regulation of triglyceride metabolic process
Any process that increases the frequency, rate or extent of the chemical reactions and pathways involving triglyceride, any triester of glycerol.
Identifier: GO:0090208
Parent terms: is a positive regulation of lipid metabolic process; is a regulation of triglyceride metabolic process
Regulates: positively regulates triglyceride metabolic process
Child terms with annotated genes: positive regulation of triglyceride biosynthetic process (9); positive regulation of triglyceride catabolic process (6)
